disordered domain specific binding
Saccharomyces cerevisiae S288C, Gene Ontology annotations

Binding to a disordered domain of a protein.

Identifier: GO:0097718
Parent terms: is a protein domain specific binding
Aspect: molecular function
Evidence codes: IPI physical interaction

Genes annotated directly (4):
- KAP95 (karyopherin beta): enables, IPI with NUP2 PMID:12065587
- PEP4 (proteinase A): enables, IPI with PAI3 PMID:10655612; IPI with PAI3 PMID:15065849
- SPT15 (TATA-binding protein): enables, IPI with UniProtKB:P03372 PMID:11595744
- SRP1 (karyopherin alpha): enables, IPI with NUP2 PMID:12065587
